# maintenance of gastrointestinal epithelium

Organism: Sus scrofa
Source: Gene Ontology annotations
Aspect: biological process
Evidence codes: IBA biological aspect of ancestor; IEA electronic annotation

Protection of epithelial surfaces of the gastrointestinal tract from proteolytic and caustic digestive agents.

Genes annotated directly (1):
- VSIG1 (V-set and immunoglobulin domain containing 1): involved in, IEA; IBA

Genes annotated directly: involved in, IBA (4):
- CRACD (capping protein inhibiting regulator of actin dynamics)
- TFF1 (trefoil factor 1)
- TFF2 (trefoil factor 2)
- TFF3 (trefoil factor 3)

Genes annotated directly: involved in, IEA (4):
RBP4, STRAP, TLR9, PBLD

Further genes annotated to more specific terms (5):
HSPB1, IL10RA, INAVA, SOX9, TLR4

Identifier: GO:0030277
Parent terms: is a epithelial structure maintenance; is a digestive system process
Child terms with annotated genes: intestinal epithelial structure maintenance (5)
